Organism: Mus musculus
Source: ChIP-Atlas target genes
Method: ChIP-seq peaks within 1 kb of the transcription start site, averaged over public experiments; at most 1,000 genes are listed

Genes ranked by mean peak score (1000):
Ccdc110, Gins4, Slc36a1, Nsfl1c, Tmem270, Irak2, Pde2a, Pafah2, Cnnm2, Mterf1a, Ahcyl1, Snx18, Piezo1, Vps18, Ciao3, Gnpda1, Mycl, Iscu, Dhx8, Mterf1b, Haspin, Cirbp, Scnn1g, Comtd1, Pxn,
Rapgef1, Atp5mc2, Xtbd1, Sp2, Faap20, Hook2, Ccdc83, Diaph1, Vav2, Nudt15, Acbd4, Chd9, Snai1, Nr6a1, Selenom, Ccin, Top1mt, Trappc3, Lgi4, Ankrd39, B9d1, Lsm4, Pou2f2, Mrpl39, Ndufa6,
Sh3glb1, Mgat5b, Fmnl3, Pdzd9, Traf5, Dpep2, Gbp3, Tctn3, Entpd1, Tgfb3, Slc33a2, Nceh1, Ccdc88c, Cdk9, Nog, Abr, Ptpre, Nat8f4, Gprc5b, Adprs, Mcm5, Spata20, Ddx20, Islr2, Rac3,
Mtnr1a, Polr3e, Abca14, Scgb1c1, Ap5s1, Kcnh1, Spns1, Tsfm, Smim44, Upk2, Suds3, Mlf2, Vps36, Dlk2, Cilk1, Katnbl1, Dusp23, Ap1m2, Rbm4b, Dtx4, Bcl2l1, Thbs3, Trex1, Timm22, Copg1,
Rab32, Col23a1, Crls1, Sik2, Tmem14a, Zfp638, Cstdc2, Rerg, Plekhb1, Steap1, Megf10, Hcrtr1, Rnf43, Gtf2h2, Kdelr1, Slc39a13, Lsm11, Tmem191, Grk5, Snrpe, Hsd3b7, Hlcs, Coxfa4l3, Pepf, Col1a1,
Tesk1, A630001G21Rik, Caskin2, Tsen54, Denr, Catip, Nipsnap2, Erlin2, Med23, Rai1, Stag1, Plcd3, Atp7a, Fimp1, Slc48a1, Ankrd2, Synm, Tedc1, Nudt17, Rasd1, Rgs9, Tinf2, Ppdpf, Srcin1, Radil,
Rsad1, Grik4, Socs3, Tcf7l1, B4galnt1, Ptpru, Slc25a45, Rhof, Ccny, Nob1, Mc5r, Dip2b, Abt1, Hjurp, A730008H23Rik, Adrm1, Cfap299, Dnmbp, Mical3, Rbm17, Med11, Mnd1, Ephb3, Apoa2, Zcwpw2,
Azi2, Timcc, 2010003K11Rik, Gse1, Dusp13, Gucy2g, Trpm3, Slc43a2, Rab27a, Ark2n, Dact3, Pear1, Hsd17b14, Mob3b, Lingo1, Coq2, Plekho2, 1600014C10Rik, Ninj2, Vta1, Sh3bp5, Rae1, Nes, Dmtn, Cdk20,
Sfi1, Sema6b, Gstm1, Tmcc2, C1qtnf1, Ltbp2, Meltf, Wrap53, Trp53, Cep164, Stat6, Scn3a, Mrpl17, Fcor, Mical2, Adam19, Ddx24, Endov, Trabd2b, Fdxacb1, Cfap68, Tnfaip8l2, Sorcs2, Carmil2, Kif26a,
Megf8, Cd164, Ppm1f, Plin3, Cdc42ep2, Clu, Chct1, Drd1, Flt3l, Lsr, Fam187b, Tpm1, Amz2, Fam178b, Msantd1, Gpr108, Trip10, Ppard, Trpv2, Slc6a19, Gadd45b, Ddx41, Cdk5rap3, T2, Arhgef17,
Pts, Wnt7a, Fitm2, Egr2, Syt8, Dgcr6, Ramp1, Lyzl6, Mertk, Csrp1, Lrrc24, Cblc, Pomk, Cdc20b, Astl, Hbq1b, Dock5, Mmgt2, Lrrc75a, Lgr6, Man2b2, Tnfaip3, Mettl21a, Ablim3, Zfp398,
S100a3, Trim69, Ovca2, Mrps14, Sirt7, Zbtb45, Cenps, 6820408C15Rik, Vegfa, Rab37, Crbn, Hic1, Pkn3, Slc35b1, Kifc3, Ephb1, Asmt, Man2c1, Ctxn1, Bcl6b, Ddx47, Mien1, Tap2, Necab2, Tnfrsf21,
C030006K11Rik, Rasgrp1, Amigo3, Gng8, Atg101, Apba1, Slc30a1, Wnt9a, Abcc5, Samd9l, Fbxo7, Cdc73, Rnf150, Cemip, Ahcyl2, Aanat, Nedd4l, Med4, Scai, Tspan18, Cep135, Adamts17, Pcp4, Parl, B3gnt9,
Reps1, Becn1, Prickle4, Frs3, Glt6d2, Plcb1, Slc12a9, Pex7, Gnptab, Prcp, Ddias, Ndufv1, Kifc5b, Olfml3, Tmem242, Dhx30, Slc2a4, Cyp1b1, Ankle1, Nhlrc1, Ints7, Dtl, Basp1, Ndufc1, Fntb,
Lrfn2, Bambi, Alox12e, Csk, Trim65, C1rb, Stum, Agfg1, Oma1, Nyx, Dctpp1, Frg1, Mapk14, Miso1, Prnd, Cimip5, Ehd2, Mafa, Upf3a, Rnf215, BC004004, Ntrk1, Bms1, Rrp1, Rtca,
Rrbp1, Cercam, Map4k5, Atl1, Wdr38, Apmap, Rwdd3, Col27a1, Hoxb5, Ago2, Fam171a1, Cdh23, Fuca1, Cep70, Xylb, Ntn5, Aadat, Mgst3, Nabp2, Meak7, Marcksl1, Mro, Limk2, Lpcat4, Mrpl38,
Rpl7l1, C1rl, Inka1, Parp11, Plekhg2, Scara5, Nppc, Myo1h, Cdc14b, Pfkfb3, Ago1, Lmtk2, Mafb, Tesmin, Cyp46a1, Cdk6, Sack1h, Faf2, Ankrd44, Wdr41, Vps13d, Gm5544, Ccdc126, Fam151b, Prmt3,
Ca13, Elmo1, Dpysl3, Rpp30, Pou2f1, Alyref2, Med13, Ccdc124, Epb41l4a, Tmem95, Scap, Trio, Cpne8, Rad51d, Rcc1, N4bp2l2, Rgcc, Pdgfra, Gm3667, Zfp341, Tshr, Stk11, Rraga, Ggct, Zfta,
Chd1l, Atmin, Epc1, Pdrg1, Enc1, Foxs1, Ptpn2, Sh3rf3, Taf1c, Hbq1a, Pafah1b2, Lsm2, Olfm1, H13, Tph2, Ddah2, Pfn4, Sik3, Trmu, Ppm1j, Dennd6b, Synj2, Eif3f, 2200002D01Rik, Cbl,
Gjc2, Rilp, Glipr2, Col6a2, Pink1, Dsel, Ift38, 1700037C18Rik, F3, Gosr1, Ltbp1, Bptf, Flvcr2, Best1, Flnb, Adar, Wbp2, Tns1, Rufy4, Gh, Dipk1a, Ndufaf6, Exd1, Chp1, Nol7,
Ppp2cb, Elapor1, Cfap276, Lrig2, Znrf1, Fis1, Fam133b, Dgkz, Cdh24, Afmid, Dhcr7, Itga9, Sik1, Nr1h3, Nck1, Crybg1, Diras2, Tnni2, Prickle1, C1ra, Sema5b, Zzz3, Nfkbil1, Atp6v1g2, AI413582,
Cdk17, Lrrc59, Gabpb2, Efnb1, Rpp14, Htd2, Ap5b1, Casp2, Vps4a, Cav1, Ube2q1, Snapin, Stim1, Eif3g, Usp2, Tbc1d9b, Hoxc5, Cldn1, Nemp1, Cenpx, Cpsf1, Ankrd6, Pigo, Tonsl, Carmil1,
Pds5b, Pex10, Spart, Napa, Ccdc142, Apob, Ccdc177, Kctd18, Myrf, Ppfia4, Gorasp2, Dtwd2, Tmem167b, Azin1, Ttll1, Atp6v0d1, Trappc3l, Tmem158, Wnt11, Dync1li2, B3gat2, Rrp9, Parp3, Ngdn, Cntfr,
Mtf1, Lrrc66, Coil, Epb41l4b, Lif, Cutc, Cox15, Dynlt5, Noc3l, Apbb2, Ccbe1, Esr2, Adprhl1, Lrrc45, Trappc5, Dnlz, Zpbp, Atad2b, Acss2, Senp3, Erap1, Fbl, Uckl1, Edn1, Inhba,
Tmem200a, Sufu, Glipr1l3, Ttc21b, Setd2, Smco4, Adra2b, Cbfa2t3, Elf3, Nt5c1a, Npdc1, Oasl1, Cox19, Sh3pxd2a, Fam3c, Adra1d, Sack1d, Bpi, Nme1, Pstk, Klhdc9, Rbis, Tent5b, Spata33, Chmp1a,
Igfbp7, Ptms, Lrrc3c, Mlst8, Clec2d, Lrrc8c, Gm11100, Kcnk13, Alpl, Gm13285, Fam131b, Palm, Exosc8, Alg5, Rhog, Map2k1, Garnl3, Psip1, Mars1, Actr1a, 4930558K02Rik, Pigc, Sh3gl1, Man2a2, Lsmem1,
Bhlhe40, Srp9, Gm3336, Cep120, Galt, Tamm41, Twsg1, Rpl10a, Ccdc71l, Cplane2, Clpb, Cdkn2b, C1qbp, Lpin3, Pmm1, Arpc3, Nop14, Grk4, Rapgef3, Cyren, Rpl18a, Alkbh7, Uqcrc1, Fh1, Sec31b,
Spag1, Ccdc85a, Cfap46, Get1, Pop5, Ppp1r14a, Dagla, Mfhas1, Socs1, Gm13290, Gm13289, Parm1, Zfp882, Rdh10, Pdlim7, Tdrd7, Vps37d, Atxn7l1, Cebpd, Usp42, Hsd17b6, Aip, Rprm, Saa3, Tfeb,
Syt17, Abhd18, Golgb1, Tgm2, Morn3, Trpm5, Cfap97d1, Slc1a4, Exosc6, Ocel1, Decr2, Abcb8, Gdf5, Ets2, Fem1a, Hoga1, Ror2, Tmem134, Ttpal, Dnajc22, Cacnb3, Nckipsd, Adora2a, Rab3il1, Ssbp2,
Dynlt2a2, Dynlt2a3, Irf9, Kifc2, Pnisr, Bdh2, Rnd3, Ints14, Pcgf1, Apc2, Timp2, Dusp1, Mycn, Deptor, Pold1, Frmd6, Secisbp2, Npr1, Dennd4b, Tmtc2, Letmd1, Ajuba, Nfkb2, Garem1, Rab13,
Tgfb1i1, Fam220a, Vezt, Fgd6, Tlcd1, Lhfpl7, Cr1l, Utp3, Igsf11, Pld2, Mrpl11, Ndufaf4, Alkbh4, Timeless, Npc1, Pik3r5, Eml1, Nlrx1, Hs1bp3, Patz1, Rbpjl, Phlpp1, Ccdc63, Atp2c1, Serpinb9,
Slc9a4, Ess2, Ppif, Tcte3, Phrf1, Nbn, Rnf14, Fam90a1b, Apoo, Dennd10, Kcnj11, Wif1, Plekhg5, Tprkb, Nat8f1, Gfm1, Drc12, Mmaa, Slc6a4, Scpep1, Adra2a, Mrps33, Gemin4, Dbil5, Ryr2,
Kif1b, Dand5, Ddo, Cyp11a1, Rnf214, Fbxo32, Nsg2, Mtres1, Tmem220, Glipr1l1, Wnk1, Zfp113, Gtpbp4, Spry1, Mfsd8, Cacybp, Pcsk7, Rps3a1, Cd300lg, Tiparp, Rtn4rl1, Smc3, Rnf141, Htr1a, Kctd15,
Prss57, Zfp251, Grcc10, Sspn, Cebpb, Akt1, Lrrk1, Nuf2, Upk1a, Nxph3, Acaa1b, Crem, Ascl5, Ap1m1, Fam222a, Dhx57, Pop7, Galnt4, H6pd, Lrwd1, Mapkapk5, Mapk1ip1l, Poc1b, Rps6ka5, Atp1a1,
Icam4, Ing5, Wdr37, Asl, Ect2l, Abca1, Vwa8, Ndufs2, Itpa, Slc25a1, Stx3, Samd4b, Pcid2, Cul4a, Prr5l, Gdnf, Setd5, Ep400, Rev1, Gmfg, Icosl, Wiz, Nrg1, Rpl37rt, Tcaf2,
Npff, Bcl7c, Prpf18, Iqgap2, Taf15, Plp1, Nyap1, Kmt2b, Slco2b1, Fam241b, Bbs10, Alcam, Dnm1, Gm6569, Srd5a3, Plec, Cep85, Ermardl1, Mad2l2, Hspb9, Def8, Bola3, Srp19, Cd276, Tigd2,
Zdhhc6, Vti1a, Mxi1, Lyrm9, Gfi1b, Zfp786, Zfp54, Ap1ar, Dhx16, Pim1, Ca2, Asap2, Eid2b, Kirrel1, Extl3, LOC114841036, Fkbp2, Camta2, Otos, Irak3, R3hcc1, 2610524H06Rik, Mbd1, Tafa2, Ermardl2,
Tmed4, Polr1f, Ntrk2, Tmem11, Rffl, Asb6, Hebp2, Lactbl1, Tas1r1, Nol9, Kptn, Lig4, Grn, Prodh2, Zfp696, Mc3r, Dpy19l4, Gstm6, Muc1, Tcp11, Ppox, Nudt1, Antxr1, Tmem201, Zfp746,
Fam161a, Tlr2, Adra1b, Erbb3, Ppp1r3b, Efna1, Peak1, Hmg20a, Rbm48, Pex1, Abca2, Kansl3, Gpr135, Homez, Phax, Aldh7a1, Inpp5e, Igf1r, Rhou, Rbm15b, Gm13288, Entpd6, Asb4, Bend3, Armc5,
Dhrs13, Cracr2a, Arhgef1, Zfp729a, Eps15, Ush1g, Otop2, Spata6l, Grk2, Ermp1, Idh1, Stmp1, Cuedc2, Slx1b, Bola2, Rps19, Slc35b2, Camk1d, Tubb2a, Rps20, Gpx8, Carm1, Atp2c2, Myo7a, Rab3ip

Factor: Smc1a (structural maintenance of chromosomes 1A)
